Gene list: MP:0008892 abnormal sperm flagellum morphology
Species: Mus musculus
Database: Enrichr library MGI Mammalian Phenotype 2017
Set type: genes associated with a phenotype

Genes (37):
- Baz1a (bromodomain adjacent to zinc finger domain 1A)
- Bbs7 (Bardet-Biedl syndrome 7)
- Best1 (bestrophin 1)
- Brwd1 (bromodomain and WD repeat domain containing 1)
- Bscl2 (BSCL2 lipid droplet biogenesis associated, seipin)
- Camk4 (calcium/calmodulin-dependent protein kinase IV)
- Ccdc42 (coiled-coil domain containing 42)
- Cdk16 (cyclin dependent kinase 16)
- Clip1 (CAP-GLY domain containing linker protein 1)
- Cnot7 (CCR4-NOT transcription complex, subunit 7)
- Cyp17a1 (cytochrome P450, family 17, subfamily a, polypeptide 1)
- Egr4 (early growth response 4)
- Eno4 (enolase 4)
- Fshr (follicle stimulating hormone receptor)
- Gmcl1 (germ cell-less, spermatogenesis associated 1)
- Gnrhr (gonadotropin releasing hormone receptor)
- Gopc (golgi associated PDZ and coiled-coil motif containing)
- Grid2 (glutamate receptor, ionotropic, delta 2)
- Katnb1 (katanin p80 (WD40-containing) subunit B 1)
- Krt19 (keratin 19)
- Meig1 (meiosis expressed gene 1)
- Mns1 (meiosis-specific nuclear structural protein 1)
- Nectin2 (nectin cell adhesion molecule 2)
- Nme5 (NME/NM23 family member 5)
- Nphp1 (nephronophthisis 1 (juvenile) homolog (human))
- Oca2 (oculocutaneous albinism II)
- Odf2 (outer dense fiber of sperm tails 2)
- Pick1 (protein interacting with C kinase 1)
- Pms2 (PMS1 homolog2, mismatch repair system component)
- Ppp1cc (protein phosphatase 1 catalytic subunit gamma)
- Prss21 (serine protease 21)
- Qki (quaking, KH domain containing RNA binding)
- Selenop (selenoprotein P)
- Sirt1 (sirtuin 1)
- Spata6 (spermatogenesis associated 6)
- TCTE3
- Tekt4 (tektin 4)
